membrane destabilizing activity
Gallus gallus, Gene Ontology annotations

Binding to a membrane and increasing its permeability. This may lead to cell membrane lysis and cell content release.

Identifier: GO:0140912
Parent terms: is a molecular_function
Aspect: molecular function
Evidence codes: IBA biological aspect of ancestor; IDA direct assay; IEA electronic annotation

Genes annotated directly (4):
- CATH1 (cathelicidin 1): enables, IDA PMID:17229147
- CATH3 (cathelicidin 3): enables, IDA PMID:17229147
- NINJ1 (ninjurin 1): enables, IBA; IEA
- TF (transferrin (ovotransferrin)): enables, IEA
